Gene list: Nucleotide Excision Repair
Organism: Homo sapiens
Source: Harmonizome dataset Reactome Pathways 2014
Set type: pathway
A DNA repair process in which a small region of the strand surrounding the damage is removed from the DNA helix as an oligonucleotide. The small gap left in the DNA helix is filled in by the sequential action of DNA polymerase and DNA ligase. Nucleotide excision repair recognizes a wide range of substrates, including damage caused by UV irradiation (pyrimidine dimers and 6-4 photoproducts) and chemicals (intrastrand cross-links and bulky adducts). (Gene Ontology, GO_0006289)
Link: http://www.reactome.org/PathwayBrowser/#/R-HSA-5696398

Genes (50):
- RFC5 (replication factor C subunit 5)
- GTF2H2 (general transcription factor IIH subunit 2)
- CDK7 (cyclin dependent kinase 7)
- RFC4 (replication factor C subunit 4)
- ERCC5 (ERCC excision repair 5, endonuclease)
- POLR2C (RNA polymerase II subunit C)
- POLR2A (RNA polymerase II subunit A)
- APEX1 (apurinic/apyrimidinic endodeoxyribonuclease 1)
- ERCC3 (ERCC excision repair 3, TFIIH core complex helicase subunit)
- XPA (XPA, DNA damage recognition and repair factor)
- POLR2D (RNA polymerase II subunit D)
- POLR2K (RNA polymerase II, I and III subunit K)
- ERCC6 (ERCC excision repair 6, chromatin remodeling factor)
- ERCC4 (ERCC excision repair 4, endonuclease catalytic subunit)
- GTF2H1 (general transcription factor IIH subunit 1)
- MNAT1 (MNAT1 component of CDK activating kinase)
- POLR2B (RNA polymerase II subunit B)
- RPA3 (replication protein A3)
- LIG1 (DNA ligase 1)
- GTF2H4 (general transcription factor IIH subunit 4)
- POLR2H (RNA polymerase II, I and III subunit H)
- POLE2 (DNA polymerase epsilon 2, accessory subunit)
- POLD1 (DNA polymerase delta 1, catalytic subunit)
- ERCC1 (ERCC excision repair 1, endonuclease non-catalytic subunit)
- ERCC8 (ERCC excision repair 8, CSA ubiquitin ligase complex subunit)
- POLR2F (RNA polymerase II, I and III subunit F)
- PCNA (proliferating cell nuclear antigen)
- RFC1 (replication factor C subunit 1)
- ERCC2 (ERCC excision repair 2, TFIIH core complex helicase subunit)
- XAB2 (XPA binding protein 2)
- CCNH (cyclin H)
- POLD2 (DNA polymerase delta 2, accessory subunit)
- TCEA1 (transcription elongation factor A1)
- RFC3 (replication factor C subunit 3)
- RPA1 (replication protein A1)
- POLD3 (DNA polymerase delta 3, accessory subunit)
- GTF2H3 (general transcription factor IIH subunit 3)
- POLE (DNA polymerase epsilon, catalytic subunit)
- POLR2J (RNA polymerase II subunit J)
- POLR2I (RNA polymerase II subunit I)
- DDB2 (damage specific DNA binding protein 2)
- POLR2E (RNA polymerase II, I and III subunit E)
- POLD4 (DNA polymerase delta 4, accessory subunit)
- RAD23B (RAD23 nucleotide excision repair protein B)
- XPC (XPC complex subunit, DNA damage recognition and repair factor)
- POLR2L (RNA polymerase II, I and III subunit L)
- DDB1 (damage specific DNA binding protein 1)
- RFC2 (replication factor C subunit 2)
- POLR2G (RNA polymerase II subunit G)
- RPA2 (replication protein A2)
